Relations of Homo sapiens NEK2 in MSigDB transcription factor motif sets, through Pathway Commons

NEK2 has its expression controlled by ESRRA; MEF2A; MIF; PCBP1; RFX1.